Disease: RESTING HEART RATE
Species: Homo sapiens
Database: DisGeNET, all sources
UMLS: C1821417
Class: Finding

Score 0.1 to 0.3 (80):
- ACHE (acetylcholinesterase (Yt blood group))
- APOC1 (apolipoprotein C1)
- ASPH (aspartate beta-hydroxylase)
- MYRF (myelin regulatory factor)
- TMEM258 (transmembrane protein 258)
- CACNA1C (calcium voltage-gated channel subunit alpha1 C)
- CACNA1D (calcium voltage-gated channel subunit alpha1 D)
- CANX (calnexin)
- CDH11 (cadherin 11)
- CHRM2 (cholinergic receptor muscarinic 2)
- COL4A3 (collagen type IV alpha 3 chain)
- DSP (desmoplakin)
- GCKR (glucokinase regulator)
- GJA1 (gap junction protein alpha 1)
- KCNJ5 (potassium inwardly rectifying channel subfamily J member 5)
- FADS1 (fatty acid desaturase 1)
- CD46 (CD46 molecule)
- MEF2D (myocyte enhancer factor 2D)
- MEIS1 (Meis homeobox 1)
- MKLN1 (muskelin 1)
- MN1 (MN1 proto-oncogene, transcriptional regulator)
- MYH6 (myosin heavy chain 6)
- MYH11 (myosin heavy chain 11)
- SCN5A (sodium voltage-gated channel alpha subunit 5)
- SCN10A (sodium voltage-gated channel alpha subunit 10)
- SREBF1 (sterol regulatory element binding transcription factor 1)
- TNS1 (tensin 1)
- HMGA2 (high mobility group AT-hook 2)
- HERC1 (HECT and RLD domain containing E3 ubiquitin protein ligase family member 1)
- FADS2 (fatty acid desaturase 2)
- RGS6 (regulator of G protein signaling 6)
- MICAL2 (microtubule associated monooxygenase, calponin and LIM domain containing 2)
- MAML1 (mastermind like transcriptional coactivator 1)
- IP6K1 (inositol hexakisphosphate kinase 1)
- GAB2 (GRB2 associated binding protein 2)
- CALCRL (calcitonin receptor like receptor)
- ZHX3 (zinc fingers and homeoboxes 3)
- FRMD4B (FERM domain containing 4B)
- ZFPM2 (zinc finger protein, FOG family member 2)
- SUN2 (Sad1 and UNC84 domain containing 2)
- NGDN (neuroguidin)
- CASZ1 (castor zinc finger 1)
- GPATCH2 (G-patch domain containing 2)
- RNF220 (ring finger protein 220)
- ARHGEF40 (Rho guanine nucleotide exchange factor 40)
- SLC12A9 (solute carrier family 12 member 9)
- TBX20 (T-box transcription factor 20)
- ADCK1 (aarF domain containing kinase 1)
- KLHL42 (kelch like family member 42)
- EEFSEC (eukaryotic elongation factor, selenocysteine-tRNA specific)
- CSMD1 (CUB and Sushi multiple domains 1)
- GAREM1 (GRB2 associated regulator of MAPK1 subtype 1)
- MAPKAP1 (MAPK associated protein 1)
- ARHGAP10 (Rho GTPase activating protein 10)
- GAL3ST4 (galactose-3-O-sulfotransferase 4)
- SYNPO2L (synaptopodin 2 like)
- STN1 (STN1 subunit of CST complex)
- DGLUCY (D-glutamate cyclase)
- FHOD3 (formin homology 2 domain containing 3)
- ADGRV1 (adhesion G protein-coupled receptor V1)
- LZIC (leucine zipper and CTNNBIP1 domain containing)
- KIAA1755 (KIAA1755)
- TANC1 (tetratricopeptide repeat, ankyrin repeat and coiled-coil containing 1)
- WDR20 (WD repeat domain 20)
- C19orf47 (chromosome 19 open reading frame 47)
- MIX23 (mitochondrial matrix import factor 23)
- CPNE8 (copine 8)
- ICMT-DT (ICMT divergent transcript)
- PLB1 (phospholipase B1)
- SPAAR (small regulatory polypeptide of amino acid response)
- SLC35F1 (solute carrier family 35 member F1)
- RASSF3 (Ras association domain family member 3)
- CCDC141 (coiled-coil domain containing 141)
- SYT10 (synaptotagmin 10)
- BMP8A (bone morphogenetic protein 8a)
- RNF207 (ring finger protein 207)
- UFSP1 (UFM1 specific peptidase 1)
- MFF-DT (MFF divergent transcript)
- PPIEL (peptidylprolyl isomerase E like (pseudogene))
- LINC00886 (long independently transcribed non-coding RNA 886)
